antigen processing and presentation of exogenous peptide antigen via MHC class I, TAP-dependent
Mus musculus, Gene Ontology annotations

The process in which an antigen-presenting cell expresses a peptide antigen of exogenous origin on its cell surface in association with an MHC class I protein complex following intracellular transport via a TAP (transporter associated with antigen processing) pathway. The peptide is typically a fragment of a larger exogenous protein which has been degraded within the cell and is dependent on TAP transport from the cytosol to ER for association with the MHC class I molecule. Class I here refers to classical class I molecules.

Identifier: GO:0002479
Synonyms: exogenous peptide antigen processing and presentation via MHC class I, TAP-dependent; TAP-dependent antigen processing and presentation of exogenous peptide antigen via MHC class I; TAP-dependent exogenous peptide antigen processing and presentation via MHC class I
Parent terms: is a antigen processing and presentation of exogenous peptide antigen via MHC class I
Aspect: biological process
Evidence codes: IDA direct assay; ISO sequence orthology

Genes annotated directly (3):
- Lgmn (legumain): acts upstream of or within, ISO
- Mpeg1 (macrophage expressed gene 1): acts upstream of or within, ISO
- Tapbp (TAP binding protein): acts upstream of or within, IDA PMID:9716645
